# PRR12 (proline rich 12)

Organism: Homo sapiens
Source: ChEA3 tissue library, circulatory
Content: genes co-expressed with the factor in samples of this tissue

Co-expressed genes (300):
ATN1, PRRC2A, KMT2B, CNOT3, CHERP, SETD1B, PCGF2, ARHGAP23, MBD6, SETD1A, WIZ, ATXN2L, POM121, CIC, PTPN23, RAVER1, ZMIZ2, CSNK1D, MED15, RNF44, MGRN1, SYMPK, FBRS, FOXP4, BAHD1,
BICRA, CCDC97, SCAF1, POM121C, SRCAP, MARK2, DLGAP4, ULK1, RFX1, KHSRP, PXN, ZNF865, FHIP2B, SUFU, CASKIN2, MLLT1, ZNF512B, PRCC, PNPLA2, LRCH4, LTBP3, RAI1, TGFB1, SCAMP4, SKI,
MARK4, GSK3A, MAP2K7, PLAGL2, NAA60, REXO1, GGA3, CARM1, CC2D1A, ZDHHC8, PPP6R1, SELENON, LRFN3, PCNX3, BAG6, ERF, TTYH3, ENTREP3, HDAC7, RARA, PIP5K1C, CAMTA2, ZNF628, SH3GL1, DENND4B,
PRR14, CLPTM1, FBRSL1, TBKBP1, MLXIP, SPPL2B, PSKH1, RAB11B, MED25, MINK1, EPN1, MEF2D, WDTC1, PRMT2IP, BCORL1, DAP, MBOAT7, TBC1D10B, TMEM94, NCOR2, MEN1, NDOR1, TNRC18, MTSS2, SAP130,
KCND1, TNPO2, FGD1, SLC9A1, CRTC2, BRPF3, CLCN7, RP11-384K6.6, ZNF142, STRN4, ZC3H3, HNRNPUL1, PEAR1, SP2, FIZ1, MAPK7, HNRNPUL2-BSCL2, NPRL3, ZBTB45, HDAC10, PRKD2, SF1, CSK, ATP13A1, ATP6V0C,
PRKACA, HCFC1, GRINA, LARP1, USP21, BAHCC1, TMEM259, ENG, ZYX, RIPOR1, RELA, INF2, BAZ2A, TSC2, NHSL3, ZNF213, SGSH, TRIM62, CTDNEP1, MAML1, SMARCA4, ZNF444, ZNF319, PAK4, CIZ1,
SLC38A12, RANBP10, UPF1, PIAS3, UQCRFS1P1, DNAJC30, CPSF7, DVL3, CRAMP1, EHD2, TERF2, CRTC1, EPN2, SPHK2, MYPOP, ZNF362, ATF6B, HOXA4, SF3A2, CLDN15, FBXO10, TCF7L1, ARHGAP17, PYGO2, ORAI1,
SRRM2, COASY, GATA2, ZBTB12, DUSP8P5, ZFAND3, FAM222B, PRKCSH, ATP6AP1, GTPBP1, NAPA, GIT1, FAM171A1, CCDC92, ZSWIM9, SAMD4B, ZNF384, FKRP, TOLLIP, MON1B, UBAP2L, ANAPC2, ABCC1, ZNF358, HSF1,
RERE, AC255361.1, NCKAP5L, TMEM184B, SLC35A4, SLC26A11, TCF3, TMEM79, BCL9, ZNF575, CLSTN3, MED16, SCAMP2, ZNF710, ZNF316, DAB2IP, ZC3H18, PCBP1, FIGNL2, SLC25A6, RP11-274B21.3, SYNGAP1, KCTD13, ADAMTS7, TBC1D13,
RNF208, REPIN1, CDH24, TBC1D17, SAMD14, ANO8, PRRC2B, GNB3, C1orf226, CMIP, DNAJC4, TAF1C, WDR24, CASC3, RNPEPL1, CTC-281F24.5, LENG8, SIN3B, DYRK1B, CPSF1, CEL, ARHGDIA, GLYR1, RAPGEFL1, NECTIN2,
COL18A1, ZNF580, MIDN, TEPSIN, ZNF598, TAB1, TICAM1, MED24, BRD3, FOXK2, TMEM127, GNA12, PLXNB3, FAM234A, MAP1S, NKIRAS2, ZSWIM8, ZNF467, SRC, RPL28, MSTO2P, ZC3H7B, INPP5E, UBALD1, UBQLN4,
MOB3A, SLC12A9, ZNF219, DCAF15, EML3, ACTN4, CYB5R3, RAB11FIP3, ZBED3, GRB2, PPP1R9B, MTA1, XRCC1, C20orf96, RAB43, LTB4R2, CHKB-CPT1B, ATG2A, VPS9D1, CNP, SLC25A35, AHDC1, RAB5C, FOXC2, RP11-603B24.2
